Chikungunya virus strain S27-African prototype: curated Gene Ontology annotations
Source: UniProt-GOA
Evidence codes: EXP inferred from experiment; IDA direct assay; IMP mutant phenotype; ISS sequence or structural similarity

5'-3' RNA helicase activity (molecular function, GO:0032574)
- Q8JUX6 (Polyprotein P1234): enables, IDA PMID:24407286

ADP-ribosylarginine-[protein] hydrolase activity (molecular function, GO:0003875)
- Q8JUX6: enables, IDA PMID:28143925; enables, IMP PMID:28150709; enables, IMP PMID:19386706

ATP hydrolysis activity (molecular function, GO:0016887)
- Q8JUX6: enables, EXP PMID:24407286; enables, EXP PMID:21811589

cysteine-type peptidase activity (molecular function, GO:0008234)
- Q8JUX6: enables, IMP PMID:26597768

mRNA 5'-triphosphate monophosphatase activity (molecular function, GO:0140818)
- Q8JUX6: enables, EXP PMID:21811589

poly(A) RNA polymerase activity (molecular function, GO:1990817)
- Q8JUX6: enables, ISS

ribonucleoside triphosphate phosphatase activity (molecular function, GO:0017111)
- Q8JUX6: enables, IDA PMID:24407286; enables, IMP PMID:21811589; enables, EXP PMID:24407286

host cell Golgi apparatus (cellular component, GO:0044177)
- Q8JUX5 (Structural polyprotein): located in, ISS

host cell cytoplasm (cellular component, GO:0030430)
- P0DOK1 (Frameshifted structural polyprotein): located in, ISS
- Q8JUX6: located in, ISS
- Q8JUX5: located in, EXP PMID:29053568

host cell cytoplasmic vesicle membrane (cellular component, GO:0044162)
- Q8JUX6: located in, ISS

host cell endoplasmic reticulum (cellular component, GO:0044165)
- Q8JUX5: located in, ISS

host cell nucleus (cellular component, GO:0042025)
- P0DOK1: located in, ISS
- Q8JUX6: located in, ISS
- Q8JUX5: located in, EXP PMID:29053568

host cell plasma membrane (cellular component, GO:0020002)
- P0DOK1: located in, EXP PMID:21762510; located in, ISS
- Q8JUX6: located in, ISS
- Q8JUX5: located in, EXP PMID:21762510; located in, ISS

virion membrane (cellular component, GO:0055036)
- P0DOK1: located in, ISS
- Q8JUX5: located in, EXP PMID:6726893; located in, ISS

cytoplasmic stress granule disassembly (biological process, GO:0035617)
- Q8JUX6: involved in, IDA PMID:25653451

positive stranded viral RNA replication (biological process, GO:0039690)
- Q8JUX6: involved in, IDA PMID:25653451

regulation of cytoskeleton organization (biological process, GO:0051493)
- Q8JUX6: involved in, IDA PMID:30404808

symbiont-mediated suppression of host JAK-STAT cascade via inhibition of STAT activity (biological process, GO:0039562)
- Q8JUX6: involved in, IDA PMID:29925658

symbiont-mediated suppression of host mRNA transcription via inhibition of RNA polymerase II activity (biological process, GO:0039523)
- Q8JUX6: involved in, IDA PMID:22514352

symbiont-mediated suppression of host toll-like receptor signaling pathway (biological process, GO:0039722)
- P0DOK1: involved in, ISS
- Q8JUX5: involved in, ISS
